hepatocyte proliferation
Danio rerio, Gene Ontology annotations

The multiplication or reproduction of hepatocytes, resulting in the expansion of a cell population. Hepatocytes form the main structural component of the liver. They are specialized epithelial cells that are organized into interconnected plates called lobules.

Identifier: GO:0072574
Parent terms: is a epithelial cell proliferation
Aspect: biological process
Evidence codes: IMP mutant phenotype

Genes annotated directly (5):
- ptena (phosphatase and tensin homolog A): acts upstream of or within, IMP PMID:34416907
- angptl3 (angiopoietin like 3): acts upstream of or within, IMP PMID:24685482
- wnt2 (wingless-type MMTV integration site family member 2): acts upstream of or within, IMP PMID:21771809
- ahctf1 (AT-hook containing transcription factor 1): acts upstream of or within, IMP PMID:36648336
- zfyve9a (zinc finger, FYVE domain containing 9a): acts upstream of or within, IMP PMID:24307302
